Gene set: GOMF_LONG_CHAIN_FATTY_ALDEHYDE_DEHYDROGENASE_NADPLUS_ACTIVITY
Species: Mus musculus
Database: MSigDB 2026.2.Mm, GO molecular function
Description: long-chain fatty aldehyde dehydrogenase (NAD+) activity
Exact source: GO:0050061

Members (6):
Aldh3b1, Aldh3a2, Adh5, Aldh3b3, Adh4, Aldh3b2
